extracellular exosome (GO:0070062)
Mus musculus, miEAA, GO Annotations indirect mature

microRNAs (123):
- mmu-miR-30d-5p
- mmu-miR-694
- mmu-miR-5101
- mmu-miR-34b-5p
- mmu-miR-298-5p
- mmu-miR-466d-5p
- mmu-miR-3087-3p
- mmu-miR-1933-5p
- mmu-let-7e-5p
- mmu-miR-1199-5p
- mmu-miR-665-3p
- mmu-miR-155-5p
- mmu-miR-190a-5p
- mmu-miR-466a-5p
- mmu-miR-466p-5p
- mmu-miR-124-5p
- mmu-miR-129-2-3p
- mmu-miR-541-5p
- mmu-miR-29b-1-5p
- mmu-miR-3074-1-3p
- mmu-miR-448-5p
- mmu-miR-129-1-3p
- mmu-miR-16-5p
- mmu-miR-125b-2-3p
- mmu-miR-3085-3p
- mmu-miR-1187
- mmu-miR-30a-5p
- mmu-miR-297a-5p
- mmu-miR-1894-3p
- mmu-miR-122-5p
- mmu-miR-5116
- mmu-miR-669a-3-3p
- mmu-miR-3473a
- mmu-miR-223-3p
- mmu-miR-465c-5p
- mmu-miR-329-3p
- mmu-miR-706
- mmu-miR-455-3p
- mmu-miR-669o-3p
- mmu-miR-466i-3p
- mmu-miR-344d-3p
- mmu-miR-709
- mmu-miR-425-5p
- mmu-miR-714
- mmu-miR-224-5p
- mmu-miR-5125
- mmu-miR-1195
- mmu-miR-200a-3p
- mmu-miR-3108-5p
- mmu-miR-384-5p
- mmu-miR-200b-3p
- mmu-let-7b-5p
- mmu-miR-466i-5p
- mmu-miR-466e-5p
- mmu-miR-875-3p
- mmu-miR-208a-5p
- mmu-miR-324-3p
- mmu-miR-362-3p
- mmu-miR-3089-5p
- mmu-miR-466l-5p
- mmu-miR-466q
- mmu-miR-7b-5p
- mmu-miR-344f-5p
- mmu-miR-876-5p
- mmu-miR-212-5p
- mmu-miR-10a-5p
- mmu-miR-301b-3p
- mmu-miR-29a-3p
- mmu-miR-465a-5p
- mmu-miR-145a-5p
- mmu-miR-140-3p
- mmu-miR-337-3p
- mmu-miR-599
- mmu-miR-17-5p
- mmu-miR-882
- mmu-miR-203-3p
- mmu-miR-10b-5p
- mmu-miR-3470b
- mmu-miR-410-3p
- mmu-miR-3064-5p
- mmu-miR-1943-5p
- mmu-miR-24-3p
- mmu-miR-206-3p
- mmu-miR-5126
- mmu-miR-1a-3p
- mmu-miR-758-3p
- mmu-miR-136-5p
- mmu-miR-327
- mmu-miR-1970
- mmu-miR-490-3p
- mmu-miR-465b-5p
- mmu-miR-3110-5p
- mmu-miR-490-5p
- mmu-miR-149-5p
- mmu-miR-669a-3p
- mmu-miR-30e-5p
- mmu-miR-466k
- mmu-miR-343
- mmu-miR-339-5p
- mmu-miR-320-3p
- mmu-miR-30b-5p
- mmu-miR-134-5p
- mmu-miR-3473c
- mmu-miR-185-5p
- mmu-miR-129-5p
- mmu-miR-9-5p
- mmu-miR-124-3p
- mmu-miR-181a-5p
- mmu-miR-335-3p
- mmu-miR-15a-5p
- mmu-miR-1896
- mmu-miR-499-5p
- mmu-miR-21a-5p
- mmu-miR-30c-5p
- mmu-miR-804
- mmu-miR-344e-3p
- mmu-miR-5114
- mmu-miR-669b-5p
- mmu-miR-466f-3p
- mmu-miR-338-5p
- mmu-miR-3095-5p
- mmu-miR-3470a
- mmu-miR-362-5p
